Organism: Dictyostelium discoideum
Source: Gene Ontology annotations
Aspect: molecular function
Evidence codes: IEA electronic annotation

Genes annotated directly (1):
- DDB_G0268186 (hypothetical protein): enables, IEA

GO term: exoribonuclease II activity
Catalysis of the reaction: RNA + H2O = 5'-phosphomononucleotides. Cleaves RNA in the 3' to 5' direction.
Identifier: GO:0008859
Synonyms: RNase II activity
Parent terms: is a 3'-5'-RNA exonuclease activity
